Gene set: regulation of cytokine production involved in inflammatory response
Species: Homo sapiens
Database: Harmonizome dataset GO Biological Process Annotations
Description: Any process that modulates the frequency, rate or extent of cytokine production involved in inflammatory response. (Gene Ontology, GO_1900015)
Link: http://amigo.geneontology.org/amigo/term/GO:1900015
Set type: biological process
Association: gene-biological process associations from curated gene annotations
Measurement: association by literature curation

Genes (12):
- NOD2 (nucleotide binding oligomerization domain containing 2)
- APOD (apolipoprotein D)
- IL17F (interleukin 17F)
- CHID1 (chitinase domain containing 1)
- IL17C (interleukin 17C)
- IL17RA (interleukin 17 receptor A)
- ANKRD42 (ankyrin repeat domain 42)
- IL17A (interleukin 17A)
- PER1 (period circadian regulator 1)
- IL17RC (interleukin 17 receptor C)
- MAPK14 (mitogen-activated protein kinase 14)
- IL17B (interleukin 17B)
